# quinolinate catabolic process

Organism: Candida albicans SC5314
Source: Gene Ontology annotations
Aspect: biological process
Evidence codes: IBA biological aspect of ancestor

The chemical reactions and pathways resulting in the breakdown of quinolinate, the anion of quinolinic acid, also known as 2,3-pyridinedicarboxylic acid.

Genes annotated directly (1):
- CAALFM_C107840WA (nicotinate-nucleotide diphosphorylase (carboxylating)): involved in, IBA

Identifier: GO:0034213
Synonyms: quinolinate breakdown; quinolinate catabolism; quinolinate degradation
Parent terms: is a dicarboxylic acid catabolic process; is a quinolinate metabolic process; is a pyridine-containing compound catabolic process
